# L-serine catabolic process

Organism: Xenopus tropicalis
Source: Gene Ontology annotations
Aspect: biological process
Evidence codes: IBA biological aspect of ancestor

The chemical reactions and pathways resulting in the breakdown of L-serine.

Genes annotated directly (3):
- sds (serine dehydratase): involved in, IBA
- sdsl (serine dehydratase like): involved in, IBA
- XB5822195 (threo-3-hydroxyaspartate ammonia-lyase-like): involved in, IBA

Identifier: GO:0006565
Synonyms: L-serine breakdown; L-serine catabolism; L-serine degradation
Parent terms: is a L-serine metabolic process; is a amino acid catabolic process; is a proteinogenic amino acid catabolic process
